Organism: Mus musculus
Source: Alliance of Genome Resources disease annotations
Evidence codes: IEA electronic annotation

Associated genes (1):
- Eef1d (eukaryotic translation elongation factor 1 delta): implicated via orthology, IEA based on EEF1D (Hsa)

Disease: neurodevelopmental disorder with thin corpus callosum, hypotonia, and absent language
An autosomal recessive intellectual developmental disorder characterized by microcephaly, thinning of the corpus callosum, intellectual disability, hypotonia, and spasticity that has material basis in homozygous or compound heterozygous mutation in the EEF1D gene on chromosome 8q24.
Identifier: DOID:0070819
Synonyms: NEDTCHAL
Parent terms: is a autosomal recessive intellectual developmental disorder; is a Muscle Hypotonia; is a language disorder
